Pathway: 2-Amino-3-Carboxymuconate Semialdehyde Degradation
Species: Rattus norvegicus
Database: SMPDB, Enrichment Map gene sets
Identifier: SMP0121131
Note: members projected from human orthologs

Genes (5):
- Acmsd (aminocarboxymuconate semialdehyde decarboxylase)
- Aldh8a1 (aldehyde dehydrogenase 8 family, member A1)
- Dhtkd1 (dehydrogenase E1 and transketolase domain containing 1)
- Dld (dihydrolipoamide dehydrogenase)
- Dlst (dihydrolipoamide S-succinyltransferase)
